# positive regulation of mitochondrial fission (GO:0090141)

Organism: Mus musculus
Source: miEAA, GO Annotations indirect mature

microRNAs (62):
mmu-miR-301b-3p mmu-miR-883a-3p mmu-miR-362-5p mmu-miR-210-5p mmu-miR-19b-3p mmu-miR-3089-5p mmu-miR-181a-5p mmu-miR-143-3p mmu-miR-15a-5p mmu-miR-804 mmu-miR-546 mmu-miR-466b-3p mmu-miR-466c-3p mmu-miR-466l-3p mmu-miR-1194 mmu-miR-3079-5p mmu-miR-139-5p mmu-miR-5135 mmu-miR-1946a mmu-miR-3077-3p mmu-miR-883b-3p mmu-miR-599 mmu-miR-3475-3p mmu-miR-10b-5p mmu-miR-3082-5p
mmu-miR-17-5p mmu-miR-1195 mmu-miR-421-5p mmu-miR-140-5p mmu-miR-26a-5p mmu-miR-3106-5p mmu-miR-876-5p mmu-miR-298-5p mmu-miR-709 mmu-miR-665-3p mmu-miR-3102-3p mmu-miR-297a-5p mmu-miR-136-5p mmu-miR-221-3p mmu-miR-30e-5p mmu-miR-10a-5p mmu-miR-24-3p mmu-miR-1970 mmu-miR-34b-5p mmu-miR-335-3p mmu-miR-363-5p mmu-miR-3471 mmu-miR-374b-5p mmu-miR-759 mmu-miR-706
mmu-miR-9-5p mmu-miR-1264-3p mmu-miR-5133 mmu-miR-122-5p mmu-miR-369-3p mmu-miR-1199-5p mmu-miR-493-3p mmu-miR-3072-3p mmu-miR-3473c mmu-miR-7b-5p mmu-miR-5114 mmu-miR-466p-3p
